GO term: subsynaptic reticulum organization
Species: Drosophila melanogaster
Database: Gene Ontology annotations
Description: A process that is carried out at the cellular level which results in the assembly, arrangement of constituent parts, or disassembly of a subsynaptic reticulum. A subsynaptic reticulum is an elaborate tubulolamellar membrane system that underlies the postsynaptic cell membrane.
Identifier: GO:1990255
Parent terms: is a organelle organization
Aspect: biological process
Evidence codes: IMP mutant phenotype

Genes annotated directly (5):
- Past1 (Putative Achaete Scute Target 1): involved in, IMP PMID:26202464
- ena (enabled): involved in, IMP PMID:24718988
- mir-8 (mir-8 stem loop): involved in, IMP PMID:24718988
- Prosap (prosap): involved in, IMP PMID:27225771
- RhoGAP92B (Rho GTPase activating protein at 92B): involved in, IMP PMID:21041451
